# RAS/RAF/MAPK Signaling Activation in Cancer

Organism: Homo sapiens
Source: Enrichr library Elsevier Pathway Collection
Set type: genes taking part in a curated pathway
Resource: http://www.transgene.ru/disease-pathways/

Genes (29):
- AKT1 (AKT serine/threonine kinase 1)
- BRAF (B-Raf proto-oncogene, serine/threonine kinase)
- CASP9 (caspase 9)
- ELK1 (ETS transcription factor ELK1)
- FOS (Fos proto-oncogene, AP-1 transcription factor subunit)
- HRAS (HRas proto-oncogene, GTPase)
- JUN (Jun proto-oncogene, AP-1 transcription factor subunit)
- KRAS (KRas proto-oncogene, GTPase)
- MAP2K1 (mitogen-activated protein kinase kinase 1)
- MAP2K2 (mitogen-activated protein kinase kinase 2)
- MAP2K4 (mitogen-activated protein kinase kinase 4)
- MAP2K7 (mitogen-activated protein kinase kinase 7)
- MAP3K1 (mitogen-activated protein kinase kinase kinase 1)
- MAPK1 (mitogen-activated protein kinase 1)
- MAPK10 (mitogen-activated protein kinase 10)
- MAPK14 (mitogen-activated protein kinase 14)
- MAPK3 (mitogen-activated protein kinase 3)
- MAPK8 (mitogen-activated protein kinase 8)
- MAPK9 (mitogen-activated protein kinase 9)
- MYC (MYC proto-oncogene, bHLH transcription factor)
- NRAS (NRAS proto-oncogene, GTPase)
- PAK1 (p21 (RAC1) activated kinase 1)
- PDPK1 (3-phosphoinositide dependent protein kinase 1)
- RAC1 (Rac family small GTPase 1)
- RAF1 (Raf-1 proto-oncogene, serine/threonine kinase)
- RALA (RAS like proto-oncogene A)
- RALBP1 (ralA binding protein 1)
- RALGDS (ral guanine nucleotide dissociation stimulator)
- TP53 (tumor protein p53)
